PHF3 (Homo sapiens): relations recorded in MSigDB transcription factor motif sets

PHF3 has its expression controlled by CUX1; FOXO4; HAND1; JUN; MEF2A; NR3C1; POU3F2.